Organism: Homo sapiens
Source: MSigDB 2026.2.Hs, WikiPathways

Members (27):
ABCC8, AKT3, CAT, ERBB4, GAD1, GLUD1, HCAR2, HDAC1, HDAC2, HDAC3, HDAC8, HMGCS1, KCNA1, KCNJ11, LDHA, NFE2L2, NLRP3, NRG1, PPARG, PPID, RPS6, SIRT4, SLC25A14, SLC25A27, SLC2A1,
TXNIP, UCP2

Gene list: WP_KETOGENIC_DIET_IN_EPILEPTOGENESIS
Ketogenic diet in epileptogenesis
Exact source: WP5639
